Progressive Diaphyseal Dysplasia 1
Homo sapiens, Rat Genome Database disease ontology annotations

Identifier: DOID:9007332
Synonyms: DPD1
Parent terms: is a Camurati-Engelmann disease
Evidence codes: IAGP association of genotype and phenotype

Genes annotated directly (1):
- TGFB1 (transforming growth factor beta 1): IAGP from ClinVar PMID:25741868
